Set: Logic
Species: Homo sapiens
Database: Enrichr library PhenGenI Association 2021
Set type: genes mapped to variants associated with a trait
Resource: https://www.ncbi.nlm.nih.gov/gap/phegeni

Genes (15):
ANKRD33, CYP2D7, CYP2D8P, DUXAP2, FIGNL2, HUNK, LRRC4C, LYZL4, MAP3K9, PDE1C, PID1, PRKCZ, WWOX, ZFP90, ZNF706
